Norovirus Hu/GII/BG1C0282/2011/BGD protein p48 (gene: POL)
Homo sapiens, Enrichr library Virus-Host PPI P-HIPSTer 2020

Set type: human proteins that interact, or are predicted to interact, with a virus or viral protein
Resource: http://phipster.org/

Genes (48):
- APP (amyloid beta precursor protein)
- ARHGEF11 (Rho guanine nucleotide exchange factor 11)
- ARHGEF4 (Rho guanine nucleotide exchange factor 4)
- BAG3 (BAG cochaperone 3)
- BRCA1 (BRCA1 DNA repair associated)
- CD8A (CD8 subunit alpha)
- CDK2 (cyclin dependent kinase 2)
- CSNK2A1 (casein kinase 2 alpha 1)
- CTNNB1 (catenin beta 1)
- DAAM1 (dishevelled associated activator of morphogenesis 1)
- DIAPH1 (diaphanous related formin 1)
- DIDO1 (death inducer-obliterator 1)
- EGFR (epidermal growth factor receptor)
- ELAVL1 (ELAV like RNA binding protein 1)
- ENAH (ENAH actin regulator)
- ESR1 (estrogen receptor 1)
- EVL (Enah/Vasp-like)
- EZR (ezrin)
- FASLG (Fas ligand)
- FBXO11 (F-box protein 11)
- FMNL1 (formin like 1)
- FN1 (fibronectin 1)
- GRB2 (growth factor receptor bound protein 2)
- GSK3B (glycogen synthase kinase 3 beta)
- HSP90AA1 (heat shock protein 90 alpha family class A member 1)
- HSP90AB1 (heat shock protein 90 alpha family class B member 1)
- HSPA5 (heat shock protein family A (Hsp70) member 5)
- ITGA4 (integrin subunit alpha 4)
- LILRB1 (leukocyte immunoglobulin like receptor B1)
- MEX3C (mex-3 RNA binding family member C)
- MSN (moesin)
- NPM1 (nucleophosmin 1)
- PDE4D (phosphodiesterase 4D)
- PFAS (phosphoribosylformylglycinamidine synthase)
- RAPH1 (Ras association (RalGDS/AF-6) and pleckstrin homology domains 1)
- RBM15 (RNA binding motif protein 15)
- SNRPE (small nuclear ribonucleoprotein polypeptide E)
- SRC (SRC proto-oncogene, non-receptor tyrosine kinase)
- SRPK2 (SRSF protein kinase 2)
- STAT1 (signal transducer and activator of transcription 1)
- STAT3 (signal transducer and activator of transcription 3)
- SUMO2 (small ubiquitin like modifier 2)
- TARS1 (threonyl-tRNA synthetase 1)
- TRIB3 (tribbles pseudokinase 3)
- VARS1 (valyl-tRNA synthetase 1)
- VCAM1 (vascular cell adhesion molecule 1)
- WASF1 (WASP family member 1)
- YLPM1 (YLP motif containing 1)
